Organism: Homo sapiens
Source: Enrichr library lncHUB lncRNA Co-Expression
Set type: genes whose expression correlates most with the named gene across public RNA-seq samples
Resource: https://amp.pharm.mssm.edu/lnchub/

Genes (100):
RAB41, PCDHGA3, PCDHGA1, GPR37L1, GDF1, ASTN1, POU3F2, JAM2, CLIP2, DENND2A, RND2, GRIK4, GPM6A, DENND5A, APC, FOXG1, DTNA, PCDHGA4, IQCJ-SCHIP1, ATP1B2, PCDHGB5, TRIM9, BAALC, NLGN3, NRXN2,
CADM4, PCDHGA12, PCDHGA7, PCDHGB1, CTNNA2, PCDHGC5, FEZ1, TTYH1, PCDHGA2, CASTOR3P, MIR9-1HG, DNAJC18, GFAP, CACNG7, SFXN5, PSD2, CTNND2, CSPG5, SNN, FMN2, GPM6B, RFX4, SLC1A3, FAM107A, PCDHGA10,
SCD5, NIM1K, CERS1, PCDHGA9, RFTN2, PNMA2, APC2, PCDHGB3, PPP2R2B, PLEKHB1, PCDHGB7, KCNJ10, SCRG1, RASSF2, APBA2, DPF3, PCDHGB4, PCDHGC3, PCDHGB6, SRI, NRCAM, MLC1, SEPTIN7, DNER, PMP2,
SCHIP1, CRB1, HEPN1, DCLK2, KCNIP1, SLCO1C1, DPYSL2, PCDHGB2, PCDHGC4, TSC22D4, PCDHGA11, WSCD1, PCDHGA6, SYT11, RGMA, FGF1, PURG, QKI, HEPACAM, SLC35F1, FAM181B, PCDHGA5, VXN, TUBB2B, PCDHGA8

Gene set: LINC01114
